Organism: Bos taurus
Source: Gene Ontology annotations
Aspect: molecular function
Evidence codes: EXP inferred from experiment; IBA biological aspect of ancestor; IEA electronic annotation

Genes annotated directly (1):
- ISYNA1: enables, EXP PMID:885873; IEA; IBA

GO term: inositol-3-phosphate synthase activity
Catalysis of the reaction: D-glucose 6-phosphate = 1D-myo-inositol 3-phosphate. This reaction requires NAD, which dehydrogenates the CHOH group to CO at C-5 of the glucose 6-phosphate, making C-6 into an active methylene, able to condense with the aldehyde at C-1. Finally, the enzyme-bound NADH reconverts C-5 into the CHOH form.
Identifier: GO:0004512
Parent terms: is a intramolecular lyase activity
